Organism: Schizosaccharomyces pombe
Source: PomBase single-locus phenotype annotations

Genes whose perturbation gives this phenotype (4):
- mrh5 (RNA helicase): mrh5delta (deletion, transcript expression level) PMID:34634819
- mss116 (ATP-dependent RNA helicase Mss116): mss116delta (deletion, transcript expression level) PMID:38604460
- mtf2 (translation protein): mtf2::kanMX6 (disruption, Not assayed or wild type, Western blot assay) PMID:29458562
- trz2 (3'-tRNA-processing endonuclease Trz2): trz2-1 (amino_acid_mutation, Not assayed or wild type, transcript expression level) PMID:29954949

Phenotype: increased mitochondrial pre-mRNA level
A cell phenotype observed in the vegetative growth phase of the life cycle in which the amount of any unspliced or incompletely spliced mRNA precursor measured in the mitochondrion is higher than normal.
Identifier: FYPO:0006446
Synonyms: increased mitochondrial pre-mRNA level during vegetative growth; increased mitochondrial pre-mRNA transcript level; increased pre-mRNA level in mitochondrion
Parent terms: is a increased pre-mRNA level; is a increased mitochondrial RNA level
